# R8B(WBbt:0008404)

Organism: Caenorhabditis elegans
Source: WormEnrichr library Anatomic Associations WormBase 2018
Set type: genes associated with an anatomical structure

Genes (30):
arl-13, arl-6, atp-2, bbs-1, bbs-2, bbs-5, bbs-8, che-13, che-2, cwp-5, dop-4, eat-20, ida-1, ins-2, klp-6, ldb-1, lov-1, mab-20, mab-3, mec-6, nphp-1, nphp-4, osm-12, osm-5, osm-9,
pkd-2, sop-3, stam-1, ten-1, unc-130
